Organism: Caenorhabditis elegans
Source: Gene Ontology annotations
Aspect: biological process
Evidence codes: IBA biological aspect of ancestor

Genes annotated directly (1):
- rrp-8 (Ribosomal RNA-processing protein 8): involved in, IBA

GO term: regulation of transcription by glucose
Any process involving glucose that modulates the frequency, rate or extent or transcription.
Identifier: GO:0046015
Parent terms: is a regulation of DNA-templated transcription
